# glucose metabolic process (GO:0006006)

Organism: Saccharomyces cerevisiae
Source: YeastEnrichr library GO Biological Process 2018
Set type: genes annotated to a Gene Ontology biological process

Genes (31):
- PDC5 (indolepyruvate decarboxylase 5)
- DOG2 (2-deoxyglucose-6-phosphatase)
- TDH2 (glyceraldehyde-3-phosphate dehydrogenase (phosphorylating) TDH2)
- MDH2 (malate dehydrogenase MDH2)
- PYC2 (pyruvate carboxylase 2)
- PGM1 (phosphoglucomutase PGM1)
- PGK1 (phosphoglycerate kinase)
- FBA1 (fructose-bisphosphate aldolase FBA1)
- TDH1 (glyceraldehyde-3-phosphate dehydrogenase (phosphorylating) TDH1)
- FBP26 (fructose-2,6-bisphosphatase)
- TDH3 (glyceraldehyde-3-phosphate dehydrogenase (phosphorylating) TDH3)
- NDE2 (NADH-ubiquinone reductase (H(+)-translocating) NDE2)
- RGT1 (Rgt1p)
- PGM2 (phosphoglucomutase PGM2)
- PYC1 (pyruvate carboxylase 1)
- NDE1 (NADH-ubiquinone reductase (H(+)-translocating) NDE1)
- TPI1 (triose-phosphate isomerase TPI1)
- YHR210C (aldose 1-epimerase superfamily protein)
- PCK1 (phosphoenolpyruvate carboxykinase PCK1)
- FBP1 (fructose 1,6-bisphosphate 1-phosphatase)
- GPM1 (phosphoglycerate mutase GPM1)
- YNR071C (aldose 1-epimerase superfamily protein)
- GLK1 (glucokinase)
- HXK1 (hexokinase 1)
- DOG1 (2-deoxyglucose-6-phosphatase)
- HXK2 (hexokinase 2)
- ENO1 (phosphopyruvate hydratase ENO1)
- STD1 (Std1p)
- ENO2 (phosphopyruvate hydratase ENO2)
- PDC1 (indolepyruvate decarboxylase 1)
- PGI1 (glucose-6-phosphate isomerase)
